Relations of Homo sapiens MIR30B in curated interaction databases, through Pathway Commons

MIR30B interacts with RIGI (BioGRID) [PMID 32513696].